Organism: Sus scrofa
Source: Gene Ontology annotations
Aspect: biological process
Evidence codes: IBA biological aspect of ancestor; IEA electronic annotation

Genes annotated directly (1):
- SLC35B2 (solute carrier family 35 member B2): involved in, IBA; IEA

GO term: 3'-phosphoadenosine 5'-phosphosulfate transport
The directed movement of 3'-phosphoadenosine 5'-phosphosulfate, a naturally occurring mixed anhydride synthesized from adenosine 5'-phosphosulfate, into, out of or within a cell, or between cells, by means of some agent such as a transporter or pore.
Identifier: GO:0046963
Synonyms: 3'-phosphoadenosine 5'-phosphosulphate transport; adenosine 3'-phosphate 5'-phosphosulfate transport; PAPS transport
Parent terms: is a purine ribonucleotide transport; is a adenine nucleotide transport; is a sulfur compound transport
Child terms with annotated genes: 3'-phospho-5'-adenylyl sulfate transmembrane transport (1)
